Disease: retinitis pigmentosa 85
Species: Rattus norvegicus
Database: Rat Genome Database disease ontology annotations
Description: A retinitis pigmentosa that has material basis in homozygous or compound heterozygous mutation in AHR on chromosome 7p21.1.
Identifier: DOID:0112142
Synonyms: RP85
Parent terms: is a autosomal recessive disease; is a retinitis pigmentosa
Evidence codes: ISO sequence orthology

Genes annotated directly (1):
- Ahr (aryl hydrocarbon receptor): ISO from OMIM; ISO from ClinVar PMID:25741868
